Increased Spleen Red Pulp Amount MP:0008476
Mus musculus, Enrichr library MGI Mammalian Phenotype Level 4 2024

Set type: genes associated with a phenotype
Resource: http://www.informatics.jax.org/

Genes (49):
Dcc, Akap12, Asl, Bnip3l, Cbl, Cd200, Chd2, Cpox, Epb41, Fads2, Flt3, Foxp3, Ggct, Hbb, Hk1, Il2, Irf8, Jak2, Kif15, Lgals2, Myb, Mybl1, Nabp2, Nfkb2, Nmnat3,
Pgm3, Prdx2, Prf1, Prkab1, Prkag1, Procr, Ptpn2, Ptprc, Rasa3, Relb, Ripk1, Sf3b1, Sh3bp2, Slc4a4, Slc7a7, Socs1, Sos1, Sptb, Stim1, Tnfsf11, Tnip1, Uros, Vhl, Zfpm1
